Organism: Homo sapiens
Source: Harmonizome dataset Sanger Dependency Map Cancer Cell Line Proteomics
Set type: cell line
Association: gene-cell line associations by differential expression of genes across cell lines
Measurement: protein expression by mass spectrometry

Higher abundance (98):
- DHX33 (DEAH-box helicase 33)
- CTSB (cathepsin B)
- RRP8 (ribosomal RNA processing 8)
- IL13RA2 (interleukin 13 receptor subunit alpha 2)
- LYAR (Ly1 antibody reactive)
- NOP56 (NOP56 ribonucleoprotein)
- SFXN4 (sideroflexin 4)
- MRM1 (mitochondrial rRNA methyltransferase 1)
- KRR1 (KRR1 small subunit processome component)
- NOP16 (NOP16 nucleolar protein)
- WDR46 (WD repeat domain 46)
- SRSF1 (serine and arginine rich splicing factor 1)
- GNL3 (G protein nucleolar 3)
- BOP1 (BOP1 ribosomal biogenesis factor)
- DDX27 (DEAD-box helicase 27)
- DAZAP1 (DAZ associated protein 1)
- MAK16 (MAK16 homolog)
- FBLL1 (fibrillarin like rRNA 2'-O-methyltransferase 1)
- RRP1 (ribosomal RNA processing 1)
- ITPRIP (inositol 1,4,5-trisphosphate receptor interacting protein)
- MRPL32 (mitochondrial ribosomal protein L32)
- HEMK2 (HemK methyltransferase 2, ETF1 glutamine and histone H4 lysine)
- CMSS1 (cms1 ribosomal small subunit homolog)
- NSA2 (NSA2 ribosome biogenesis factor)
- NPC1 (NPC intracellular cholesterol transporter 1)
- NIFK (nucleolar protein interacting with the FHA domain of MKI67)
- RBM19 (RNA binding motif protein 19)
- UTP14A (UTP14A small subunit processome component)
- SF3B4 (splicing factor 3b subunit 4)
- WDR43 (WD repeat domain 43)
- DIABLO (diablo IAP-binding mitochondrial protein)
- NRP2 (neuropilin 2)
- EMC3 (ER membrane protein complex subunit 3)
- RRP12 (ribosomal RNA processing 12 homolog)
- ARHGEF11 (Rho guanine nucleotide exchange factor 11)
- RBM7 (RNA binding motif protein 7)
- FBL (fibrillarin rRNA 2'-O-methyltransferase)
- ACTR6 (actin related protein 6)
- TRIP12 (thyroid hormone receptor interactor 12)
- ABT1 (activator of basal transcription 1)
- MRPL14 (mitochondrial ribosomal protein L14)
- MRPS18A (mitochondrial ribosomal protein S18A)
- RPF2 (ribosome production factor 2 homolog)
- PLAUR (plasminogen activator, urokinase receptor)
- RRS1 (regulator of ribosome synthesis 1)
- HMGA1 (high mobility group AT-hook 1)
- DNTTIP2 (deoxynucleotidyltransferase terminal interacting protein 2)
- COX11 (cytochrome c oxidase copper chaperone COX11)
- NOP2 (NOP2 nucleolar protein)
- DCAF13 (DDB1 and CUL4 associated factor 13)
- NOL10 (nucleolar protein 10)
- DDX54 (DEAD-box helicase 54)
- LOC646626
- TBL3 (transducin beta like 3)
- FMNL3 (formin like 3)
- IMP4 (IMP U3 small nucleolar ribonucleoprotein 4)
- SRFBP1 (serum response factor binding protein 1)
- UTP20 (UTP20 small subunit processome component)
- PES1 (pescadillo ribosomal biogenesis factor 1)
- RCL1 (RNA terminal phosphate cyclase like 1)
- AARS2 (alanyl-tRNA synthetase 2, mitochondrial)
- RRP36 (ribosomal RNA processing 36)
- GRPEL1 (GrpE like 1, mitochondrial)
- RPF1 (ribosome production factor 1 homolog)
- ESF1 (ESF1 nucleolar pre-rRNA processing protein)
- ATXN7L3B (ataxin 7 like 3B)
- DDX47 (DEAD-box helicase 47)
- NGDN (neuroguidin)
- CDON (cell adhesion associated, oncogene regulated)
- SFPQ (splicing factor proline and glutamine rich)
- XRN2 (5'-3' exoribonuclease 2)
- CCDC59 (coiled-coil domain containing 59)
- WDR74 (WD repeat domain 74)
- TAF15 (TATA-box binding protein associated factor 15)
- SNORA49 (small nucleolar RNA, H/ACA box 49)
- NOP58 (NOP58 ribonucleoprotein)
- EEIG2 (EEIG family member 2)
- FDXR (ferredoxin reductase)
- SP100 (SP100 nuclear body protein)
- RSL24D1 (ribosomal L24 domain containing 1)
- GRAMD1C (GRAM domain containing 1C)
- MRPS12 (mitochondrial ribosomal protein S12)
- LOC101929355
- SREK1 (splicing regulatory glutamic acid and lysine rich protein 1)
- RRP9 (ribosomal RNA processing 9, U3 small nucleolar RNA binding protein)
- NEDE (nephropathy, progressive, with deafness)
- RPL7L1 (ribosomal protein L7 like 1)
- MRPS35 (mitochondrial ribosomal protein S35)
- FTSJ3 (FtsJ RNA 2'-O-methyltransferase 3)
- MPHOSPH10 (M-phase phosphoprotein 10)
- C20orf204 (chromosome 20 open reading frame 204)
- DDX10 (DEAD-box helicase 10)
- DAXX (death domain associated protein)
- GTPBP4 (GTP binding protein 4)
- NOP14 (NOP14 nucleolar protein)
- PURA (purine rich element binding protein A)
- UTP18 (UTP18 small subunit processome component)
- U2AF2 (U2 small nuclear RNA auxiliary factor 2)

Lower abundance (98):
- PBRM1 (polybromo 1)
- MYO1E (myosin IE)
- ARHGEF7 (Rho guanine nucleotide exchange factor 7)
- PALS1 (protein associated with LIN7 1, MAGUK p55 family member)
- OSBP2 (oxysterol binding protein 2)
- SPTBN1 (spectrin beta, non-erythrocytic 1)
- MROH2B (maestro heat like repeat family member 2B)
- IRAK4 (interleukin 1 receptor associated kinase 4)
- GTF2A1 (general transcription factor IIA subunit 1)
- GOLGA1 (golgin A1)
- GLMP (glycosylated lysosomal membrane protein)
- OXR1 (oxidation resistance 1)
- CD300E (CD300e molecule)
- PSMG4 (proteasome assembly chaperone 4)
- MLLT6 (MLLT6, PHD finger containing)
- SPTAN1 (spectrin alpha, non-erythrocytic 1)
- PPP2R5C (protein phosphatase 2 regulatory subunit B'gamma)
- RPTOR (regulatory associated protein of MTOR complex 1)
- EXOC2 (exocyst complex component 2)
- RHEB (Ras homolog, mTORC1 binding)
- APBB1IP (amyloid beta precursor protein binding family B member 1 interacting protein)
- SEPHS2 (selenophosphate synthetase 2)
- LZIC (leucine zipper and CTNNBIP1 domain containing)
- RABL3 (RAB, member of RAS oncogene family like 3)
- GCG (glucagon)
- FNTB (farnesyltransferase, CAAX box, subunit beta)
- CGNL1 (cingulin like 1)
- EVPL (envoplakin)
- LAMA2 (laminin subunit alpha 2)
- RNF126 (ring finger protein 126)
- SPC25 (SPC25 component of NDC80 kinetochore complex)
- ASCL3 (achaete-scute family bHLH transcription factor 3)
- NECAP1 (NECAP endocytosis associated 1)
- KIAA2013 (KIAA2013)
- INPPL1 (inositol polyphosphate phosphatase like 1)
- AAGAB (alpha and gamma adaptin binding protein)
- C18orf63 (chromosome 18 open reading frame 63)
- THSD7A (thrombospondin type 1 domain containing 7A)
- LOXL2 (lysyl oxidase like 2)
- CAV2 (caveolin 2)
- HPSE (heparanase)
- USP8 (ubiquitin specific peptidase 8)
- MED11 (mediator complex subunit 11)
- ALDH4A1 (aldehyde dehydrogenase 4 family member A1)
- TBC1D20 (TBC1 domain family member 20)
- DTNBP1 (dystrobrevin binding protein 1)
- FAM177A1 (family with sequence similarity 177 member A1)
- SYAP1 (synapse associated protein 1)
- SMC1B (structural maintenance of chromosomes 1B)
- MPDU1 (mannose-P-dolichol utilization defect 1)
- PITPNA (phosphatidylinositol transfer protein alpha)
- MAP7D3 (MAP7 domain containing 3)
- TRIM29 (tripartite motif containing 29)
- LRRC1 (leucine rich repeat containing 1)
- RNF31 (ring finger protein 31)
- CDYL (chromodomain Y like)
- CACNA2D2 (calcium voltage-gated channel auxiliary subunit alpha2delta 2)
- BST2 (bone marrow stromal cell antigen 2)
- ECT2 (epithelial cell transforming 2)
- KDM4B (lysine demethylase 4B)
- KCMF1 (potassium channel modulatory factor 1)
- POLR3D (RNA polymerase III subunit D)
- CAPZA2 (capping actin protein of muscle Z-line subunit alpha 2)
- DENR (density regulated re-initiation and release factor)
- ADH1B (alcohol dehydrogenase 1B (class I), beta polypeptide)
- SMG8 (SMG8 nonsense mediated mRNA decay factor)
- TNFAIP2 (TNF alpha induced protein 2)
- NACC1 (nucleus accumbens associated 1)
- PTK7 (protein tyrosine kinase 7 (inactive))
- MAPK3 (mitogen-activated protein kinase 3)
- SLC39A6 (solute carrier family 39 member 6)
- SLBP (stem-loop histone mRNA binding protein)
- SPATA16 (spermatogenesis associated 16)
- BRI3 (brain protein I3)
- PAK1 (p21 (RAC1) activated kinase 1)
- FGFR1OP2 (FGFR1 oncogene partner 2)
- PKP4 (plakophilin 4)
- H6PD (hexose-6-phosphate dehydrogenase/glucose 1-dehydrogenase)
- ERO1B (endoplasmic reticulum oxidoreductase 1 beta)
- SH3BP4 (SH3 domain binding protein 4)
- ENSA (endosulfine alpha)
- EPS8L2 (EPS8 signaling adaptor L2)
- FAH (fumarylacetoacetate hydrolase)
- DNAJC21 (DnaJ heat shock protein family (Hsp40) member C21)
- SORBS3 (sorbin and SH3 domain containing 3)
- ACACA (acetyl-CoA carboxylase alpha)
- VPS4B (vacuolar protein sorting 4 homolog B)
- LOC105371966
- SSX8P (SSX family member 8, pseudogene)
- AVL9 (AVL9 cell migration associated)
- KIF11 (kinesin family member 11)
- SMAP2 (small ArfGAP2)
- GALT (galactose-1-phosphate uridylyltransferase)
- GPSM3 (G protein signaling modulator 3)
- BAG2 (BAG cochaperone 2)
- TRIO (trio Rho guanine nucleotide exchange factor)
- GMPR2 (guanosine monophosphate reductase 2)
- UPF3B (UPF3B regulator of nonsense mediated mRNA decay)

Gene list: LOXIMVI
cell line derived from Melanoma Metastasis (Cell Model Passports, SIDM00149)
Link: https://cellmodelpassports.sanger.ac.uk/passports/SIDM00149
